Phenotype: resistance to chemicals: decreased (clotrimazole)
Species: Nakaseomyces glabratus CBS 138
Database: Candida Genome Database phenotype annotations
Parent terms: is a resistance to chemicals: decreased

Genes whose perturbation gives this phenotype (9):
- TPO1_1: null, haploid, classical genetics PMID:26512119
- QDR2 (cation transporter): null, haploid, classical genetics PMID:23629708
- AQR1 (Aqr1p): null, haploid, classical genetics PMID:23805133
- PDR16 (phosphatidylinositol transporter): null, haploid, classical genetics PMID:23939632
- HAP1A: null, haploid, classical genetics PMID:35050001
- GAS1: null, haploid, classical genetics PMID:26512119
- EPA3 (EPA3): null, haploid, classical genetics PMID:30348666
- TPO1_2 (MFS transporter): null, haploid, classical genetics PMID:26512119
- MED2 (Med2p): null, homozygous diploid, classical genetics PMID:25070095
